# TG(18:0/20:3n6/18:3(9Z,12Z,15Z))

Organism: Homo sapiens
Source: Harmonizome dataset HMDB Metabolites of Enzymes
Set type: metabolite
Association: protein-metabolite associations by manual literature curation
Measurement: association by literature curation

Genes (34):
APOA1, APOA4, APOA5, APOB, APOC3, APOE, CD36, CEL, CES1, CETP, CPT1A, CPT1B, CPT2, DGAT1, DGAT2, LIPA, LIPC, LIPE, LIPF, LIPG, LPL, MGLL, MOGAT1, MOGAT2, MOGAT3,
MTTP, P4HB, PLB1, PNLIP, PNLIPRP1, PNLIPRP2, PNPLA3, PNPLA4, SLC27A1

Link: http://www.hmdb.ca/metabolites/HMDB45174
